microRNA set: ribonucleoprotein complex assembly
Species: Homo sapiens
Database: miEAA, miRPathDB GO Biological process mature

microRNAs (29):
- hsa-miR-361-5p
- hsa-miR-421
- hsa-miR-92a-3p
- hsa-miR-296-3p
- hsa-miR-582-5p
- hsa-miR-152-3p
- hsa-miR-107
- hsa-miR-34c-3p
- hsa-miR-484
- hsa-miR-200a-3p
- hsa-miR-615-3p
- hsa-miR-652-3p
- hsa-miR-222-3p
- hsa-miR-4804-3p
- hsa-miR-103a-3p
- hsa-miR-185-5p
- hsa-miR-148a-3p
- hsa-miR-16-5p
- hsa-miR-186-5p
- hsa-miR-18a-3p
- hsa-let-7b-5p
- hsa-miR-744-5p
- hsa-miR-4720-3p
- hsa-miR-149-5p
- hsa-miR-425-5p
- hsa-miR-193b-3p
- hsa-miR-19a-3p
- hsa-miR-93-3p
- hsa-miR-6856-3p
